# Dermal, Skin

Organism: Mus musculus
Source: singleCellBase
Tissue: Skin

Markers, PMID 30595533 (1):
Col1a1

Papers: Single-Cell Analysis Reveals a Hair Follicle Dermal Niche Molecular Differentiation Trajectory that Begins Prior to Morphogenesis
